Set: positive regulation of proteolysis (GO:0045862)
Species: Caenorhabditis elegans
Database: WormEnrichr library GO Biological Process 2018
Set type: genes annotated to a Gene Ontology biological process

Genes (16):
C32B5.7, wdr-20, Y113G7B.15, Y71H2AM.25, ced-3, C32B5.13, tag-329, R07E3.1, K02E7.10, ced-4, Y51A2D.8, cpl-1, wdr-48, Y71H2AR.2, R09F10.1, Y51A2D.1
